Organism: Homo sapiens
Source: Harmonizome dataset DISEASES Text-mining Gene-Disease Association Evidence Scores
Set type: disease
Association: gene-disease associations from automated text-mining of biomedical literature
Measurement: association by text-mining

Genes (203):
SDHB, SDHD, SDHC, GAST, SST, PRL, MEN1, CHGA, SDHAF2, PGLS, TMEM127, SDHA, SYP, ENO2, RET, PPY, POMC, VIP, TRH, CALCA, NF1, SSTR2, GCG, ATP12A, ATP4A,
GHRH, ASCL1, INS, SSTR5, TIMM8B, AIP, SDHAF1, GRP, EPAS1, KLK8, NCAM1, CCK, DRD2, SSTR1, NTS, SMUG1, EGLN1, NKAPD1, IGF1, MAX, MTOR, ADGRF3, SSTR4, PTH, SSTR3,
NOCT, PDGFRA, ZNF367, NAP1L1, TG, KRT20, CRH, GNRH1, B3GAT1, SNED1, ALG9, TMEM108, CNTN5, HRH2, GFAP, SSR2, COXFA4L2, MLANA, SCTR, PTHLH, CHGB, TP53, DDC, FH, AVP,
HIF3A, BMP4, KIF1B, KRT7, PLEKHG3, NGF, NPS, FGF2, CD34, TRHR, NEUROD4, RPS6KB1, PPP2R1B, PIH1D2, SCG2, SMAD4, SMS, NME6, TH, RWDD3, NKX2-1, VHL, EGLN3, MTA1, ARHGAP20,
ESR1, PDYN, STC1, PYGM, PRKAR1A, MRGPRX2, DAXX, PAX8, TAC1, RASSF5, PTTG1, HRAS, COX4I2, NOTCH1, GHRL, NMB, KCNH7, SSR1, GAL, NPY, LCK, VEGFA, PTEN, RNF7, PRLR,
WIF1, MED25, PCNA, ZNF197, AKT1, MLN, GRPR, EIF4EBP1, GNAS, GIPR, JPT2, SCG5, NEUROD1, FGF1, ATRX, CORT, SIK2, CALB2, MAP4K2, FFAR1, ATP2B4, SRL, RASGRP2, GLP1R, MKI67,
CD99, IAPP, ZNF410, RB1, SHBG, NMBR, PIDD1, SLC18A2, ATP2B3, KCNH6, CEBPD, VPS11, MGLL, VIPR1, PCSK6, SLC25A13, FMN2, PAM, AKAP5, JUND, DLAT, FBN2, CS, TNFRSF10D, BAP1,
RASSF1, PRNT, HSPB2, BBS2, TIMM8A, FAAH, DAAM1, SLC6A2, CTCF, ARID4A, SLIT3, KDM6B, LYVE1, HIF1A, ADCYAP1, MIB1, FAXDC2, SPTA1, SPTBN2, DPP7, RARB, IDH2, SLC25A4, FURIN, MPG,
POU2AF1, KRT19, REN

Set: neuroendocrine tumor
An endocrine gland cancer that has_material_basis_in neuroendocrine cells. (Human Disease Ontology, DOID_169)
